Organism: Homo sapiens
Source: HGNC gene groups

Members (5):
- PTEN (phosphatase and tensin homolog)
- TNS1 (tensin 1)
- TNS2 (tensin 2)
- TPTE (transmembrane phosphatase with tensin homology)
- TPTE2 (transmembrane phosphoinositide 3-phosphatase and tensin homolog 2)

Gene group: PTEN protein phosphatases
Identifier: HGNC group 902
Parent terms: subgroup of Dual specificity phosphatases (DUSP)
